# Gestational trophoblastic disease

Organism: Homo sapiens
Source: DisGeNET, all sources
Class: Disease or Syndrome

Score 0.3 or more (1):
- POU5F1 (POU class 5 homeobox 1)

Score below 0.1, mostly text-mined (74):
- CDKN1C (cyclin dependent kinase inhibitor 1C)
- IGF2 (insulin like growth factor 2)
- SOX2 (SRY-box transcription factor 2)
- TP53 (tumor protein p53)
- PPP1R13B (protein phosphatase 1 regulatory subunit 13B)
- CD274 (CD274 molecule)
- NANOG (Nanog homeobox)
- H19 (H19 imprinted maternally expressed transcript)
- POU5F1P3 (POU class 5 homeobox 1 pseudogene 3)
- POU5F1P4 (POU class 5 homeobox 1 pseudogene 4)
- SERPINA3 (serpin family A member 3)
- ACR (acrosin)
- ACTG1 (actin gamma 1)
- ACTG2 (actin gamma 2, smooth muscle)
- AKT1 (AKT serine/threonine kinase 1)
- AKT2 (AKT serine/threonine kinase 2)
- BCHE (butyrylcholinesterase)
- BCL2 (BCL2 apoptosis regulator)
- CEACAM1 (CEA cell adhesion molecule 1)
- BRCA1 (BRCA1 DNA repair associated)
- CD44 (CD44 molecule (IN blood group))
- CDH11 (cadherin 11)
- VCAN (versican)
- DAB2 (DAB adaptor protein 2)
- DNMT3B (DNA methyltransferase 3 beta)
- EGFR (epidermal growth factor receptor)
- ERBB3 (erb-b2 receptor tyrosine kinase 3)
- ERBB4 (erb-b2 receptor tyrosine kinase 4)
- ERV3-1 (endogenous retrovirus group 3 member 1, envelope)
- PTK2B (protein tyrosine kinase 2 beta)
- FOSL2 (FOS like 2, AP-1 transcription factor subunit)
- HMMR (hyaluronan mediated motility receptor)
- ITGB1 (integrin subunit beta 1)
- MCL1 (MCL1 apoptosis regulator, BCL2 family member)
- MLH1 (mutL homolog 1)
- MRC1 (mannose receptor C-type 1)
- MSH2 (mutS homolog 2)
- PAK1 (p21 (RAC1) activated kinase 1)
- PAK2 (p21 (RAC1) activated kinase 2)
- PIK3CA (phosphatidylinositol-4,5-bisphosphate 3-kinase catalytic subunit alpha)
- PIK3CB (phosphatidylinositol-4,5-bisphosphate 3-kinase catalytic subunit beta)
- PIK3CD (phosphatidylinositol-4,5-bisphosphate 3-kinase catalytic subunit delta)
- PIK3CG (phosphatidylinositol-4,5-bisphosphate 3-kinase catalytic subunit gamma)
- PPARG (peroxisome proliferator activated receptor gamma)
- HTRA1 (HtrA serine peptidase 1)
- PSG6 (pregnancy specific beta-1-glycoprotein 6)
- PTEN (phosphatase and tensin homolog)
- RFC2 (replication factor C subunit 2)
- SAT1 (spermidine/spermine N1-acetyltransferase 1)
- SPP1 (secreted phosphoprotein 1)
- SRY (sex determining region Y)
- STAT3 (signal transducer and activator of transcription 3)
- TNF (tumor necrosis factor)
- TP53BP2 (tumor protein p53 binding protein 2)
- FOSL1 (FOS like 1, AP-1 transcription factor subunit)
- DOC2A (double C2 domain alpha)
- EIF3A (eukaryotic translation initiation factor 3 subunit A)
- FHL5 (four and a half LIM domains 5)
- PAK4 (p21 (RAC1) activated kinase 4)
- CIB2 (calcium and integrin binding family member 2)
- PPP1R13L (protein phosphatase 1 regulatory subunit 13 like)
- RASSF1 (Ras association domain family member 1)
- ACOT7 (acyl-CoA thioesterase 7)
- ERVW-1 (endogenous retrovirus group W member 1, envelope)
- ZBTB7A (zinc finger and BTB domain containing 7A)
- AKIRIN2 (akirin 2)
- NLRP7 (NLR family pyrin domain containing 7)
- ACTBL2 (actin beta like 2)
- KIF7 (kinesin family member 7)
- MIR21 (microRNA 21)
- POTEKP (POTE ankyrin domain family member K, pseudogene)
- MIR525 (microRNA 525)
- MIR518B (microRNA 518b)
- POTEM (POTE ankyrin domain family member M)

UMLS: C2931618
